Organism: Homo sapiens
Source: Harmonizome dataset HMDB Metabolites of Enzymes
Set type: metabolite
Association: protein-metabolite associations by manual literature curation
Measurement: association by literature curation

Genes (34):
APOA1, CPT2, APOA4, PNLIPRP1, CEL, CD36, PNLIPRP2, PNPLA3, MGLL, SLC27A1, LIPG, P4HB, LIPF, MOGAT2, LIPE, APOC3, CPT1B, DGAT2, CES1, LIPC, MOGAT1, CPT1A, MOGAT3, APOB, LPL,
CETP, LIPA, APOA5, PNLIP, PLB1, PNPLA4, MTTP, APOE, DGAT1

Gene set: TG(18:3(6Z,9Z,12Z)/20:4(5Z,8Z,11Z,14Z)/18:3(9Z,12Z,15Z))
Link: http://www.hmdb.ca/metabolites/HMDB53118
